Organism: Homo sapiens
Source: Harmonizome dataset COSMIC Cell Line Gene Mutation Profiles
Set type: cell line
Association: gene-cell line associations by mutation of gene in cell line
Measurement: gene mutation by data aggregation

Genes (1077):
A2ML1, AACS, AAGAB, ABCA12, ABCA13, ABCB5, ABCC12, ABCC6, ABCD2, ABCG5, ACAN, ACBD5, ACO2, ACTN4, ADAMTS19, ADAMTS20, ADAMTSL1, ADAMTSL2, ADAMTSL3, ADCY10, ADGB, ADGRB2, ADGRG4, ADGRV1, ADM2,
AFAP1L2, AFF1, AFP, AGAP3, AGO1, AHNAK, AHNAK2, AK7, AK9, AKAP11, AKAP7, AKNAD1, ALAS2, ALG10B, ALG13, ALKBH8, ALMS1, ALS2CL, AMOTL1, AMPD1, AMPD3, ANGPTL5, ANK3, ANKRD11, ANKRD26,
ANKS1B, AP2A2, AP3S1, APAF1, APBA1, APC, APOB, APOF, AR, ARAP1, ARHGAP15, ARHGEF15, ARID1B, ARID5B, ARMC6, ARNT2, ARPC3, ARRDC4, ARRDC5, ARSD, ART5, ASH1L, ASPM, ATF7IP, ATG2B,
ATP13A1, ATP2B2, ATP2C1, ATP4A, ATP6V0A4, ATP7A, ATP8B1, ATP8B3, ATPAF1, ATRX, ATXN7, AUTS2, BBS10, BCL9, BCL9L, BCORL1, BEGAIN, BEND4, BEST1, BFSP1, BIRC6, BLZF1, BMF, BMP4, BPIFB6,
BPTF, BRWD1, BSPH1, BUB1, BUB1B, BUD13, C2CD2, C3, C4BPA, CA12, CABIN1, CABYR, CACHD1, CACNA1A, CACNA1D, CALU, CAMK1D, CAMK1G, CAND1, CAND2, CAP1, CAPN8, CARMIL1, CASP8, CASR,
CATSPER3, CCDC125, CCDC141, CCDC148, CCDC24, CCDC63, CCNI, CCNT2, CCP110, CD1C, CD22, CD33, CD5, CDC14B, CDH1, CDHR3, CDKL2, CDON, CEACAM1, CEACAM21, CELSR3, CEMP1, CENPB, CENPF, CEP350,
CEP63, CEP85L, CEP95, CERS4, CERS6, CFAP144, CFAP43, CFAP58, CFAP74, CFHR4, CHD5, CHM, CHRNA7, CHST2, CIBAR2, CIC, CLDN10, CLDN16, CLIP1, CLNK, CNDP1, CNOT1, CNTN3, CNTN6, CNTRL,
COL1A2, COL27A1, COL28A1, COL4A4, COL5A2, COL9A1, CPNE5, CPSF7, CPXM2, CR1, CR2, CRBN, CROCC, CROT, CSRNP3, CTBP1, CTDP1, CTNNB1, CTTNBP2, CUBN, CWH43, CXCR6, CYBRD1, CYLC1, CYP19A1,
CYP24A1, CYP26B1, CYP27B1, CYP2A6, CYP2C8, DAAM2, DAPK1, DBH, DCDC1, DCHS1, DCLK1, DCST2, DCT, DCTN1, DDX25, DDX51, DDX60, DEGS1, DERA, DGKH, DIAPH1, DISP1, DKKL1, DLEC1, DLEU1,
DLGAP3, DMD, DMGDH, DMXL2, DNAH10, DNAH11, DNAH12, DNAH5, DNAI1, DNAJB2, DNAJC13, DNAJC21, DNAJC27, DNAJC28, DNMBP, DNTT, DOCK10, DOCK7, DOK5, DPY19L2, DPY19L3, DRP2, DSCR4, DSE, DST,
DUOX1, DUOX2, DUOXA1, DYNC1I2, EBF1, EBLN2, EFCAB6, EFHC2, EFNB3, EGF, EHBP1, EHHADH, EIF2AK4, EIF4G1, ELFN2, EMP2, ENPP1, EP300, EPHB1, ERI2, ERLIN1, ERN2, ERP27, ESR2, ESYT2,
EVC, EVC2, EXD2, EXOC6B, EXTL2, FAAH2, FAM120A, FAM120C, FAM13C, FAM169A, FAM186B, FAM193A, FAM193B, FAM47B, FAM47E, FAM81B, FAM91A1, FANCI, FAP, FARSA, FAT2, FAT3, FAT4, FBN2, FBP2,
FER, FGFR4, FHDC1, FHIT, FKBP14, FKBP6, FLG, FLG2, FLJ34521, FLNA, FLYWCH1, FNBP4, FNTA, FOSB, FOXG1, FOXH1, FPR2, FRAS1, FREM1, FREM2, FRY, FSHR, FSIP2, FUT1, FUT3,
FUT5, GABRG2, GALNT13, GATAD1, GBF1, GDA, GFM2, GGA3, GHR, GIPC3, GJA5, GK, GLIPR1L2, GLT8D2, GLYAT, GMCL1, GMIP, GNAS, GNL3L, GOLGB1, GOLM1, GOT1L1, GP6, GPA33, GPAM,
GPD2, GPM6A, GPRASP1, GPRC6A, GRIA2, GRID2, GRIN2A, GRIP1, GRIPAP1, GRK5, GRM4, GRM6, GRTP1, GSR, GTF2E1, GTPBP2, GUCY1A1, GZMH, HADHA, HAO2, HDAC2, HDAC6, HEATR5A, HERC1, HERC6,
HIF3A, HIP1, HIVEP2, HLA-C, HLA-DQB1, HMCN1, HNRNPK, HOXD9, HPR, HSD17B10, HSPA2, ICAM1, IDH1, IDI1, IDI2, IFI44L, IFITM10, IFNGR1, IFT88, IGSF23, IKBIP, IKZF1, IL18RAP, IL1RAPL2, IL38,
IL4R, IL6ST, IL7R, IMPG1, INF2, INPP5F, INTS2, IRGQ, ISM2, ITCH, ITGA1, ITGA11, ITGB1BP2, ITGB7, ITGB8, ITIH1, ITIH6, ITPR1, JAKMIP3, JMJD4, KALRN, KANK4, KANSL3, KASH5, KAT6A,
KAT6B, KATNIP, KCNH1, KCNH8, KCNJ16, KCNK10, KCNMA1, KCNQ2, KCNT2, KDM1B, KDM8, KIF15, KIF24, KIR2DL1, KIR2DL3, KL, KLHDC4, KLHL2, KLHL41, KLHL7, KMT2E, KRAS, KRI1, KRT15, KRT37,
KRT39, KRT40, KRT74, KRTAP10-4, KRTAP15-1, KRTAP9-3, KRTAP9-7, L3MBTL3, LACRT, LAMB1, LAMB3, LAMB4, LAMC1, LCP2, LGALS8, LGR5, LGR6, LGSN, LHCGR, LHFPL2, LIPI, LMBRD1, LMO7, LOC541473, LONP1,
LONP2, LOXL2, LPAR3, LRFN1, LRFN5, LRIT2, LRP1, LRP2, LRRC18, LRRC31, LRRC37A3, LRRC75A, LRRN3, LYST, MACF1, MADD, MAEL, MAGEB1, MAGEB10, MAMDC4, MAN2B2, MAP2, MAP3K19, MAP4K1, MAP7,
MARK3, MASP1, MAST4, MATK, MBOAT2, MCF2, MCMBP, MDM2, MDN1, MED12L, MEGF10, MEGF9, MEIS1, METTL21A, MFGE8, MFSD6, MGAM, MICAL1, MIER3, MINDY2, MKI67, MKKS, MME, MMRN1, MON2,
MORN4, MPDZ, MPP1, MREG, MRGPRF, MRPS31, MRPS33, MRTFA, MS4A8, MSX2, MTERF4, MTF1, MTF2, MTMR4, MTX1, MUC16, MUC2, MUC4, MUC5AC, MUC5B, MUTYH, MYH11, MYH14, MYH2, MYH6,
MYH7, MYH9, MYLK, MYO15A, MYO3A, MYO5A, MYORG, MYT1, NAA15, NAA35, NAALADL1, NACAD, NAPSA, NAV3, NBPF3, NBR1, NDC1, NDST3, NDUFA9, NDUFAB1, NDUFAF1, NEIL1, NEK3, NEK5, NELL2,
NEMF, NF1, NFASC, NFATC2, NFE2L3, NFRKB, NHEJ1, NHERF4, NIN, NIPBL, NKX6-2, NLRC5, NLRP12, NMI, NMRK1, NOL12, NOTUM, NPAS2, NPFF, NPR1, NPR2, NRG1, NSD3, NUP107, NUP153,
NUP85, NUP93, NWD1, NXPE2, NXPE4, OAS1, OASL, ODAD4, OGA, OGFOD2, OIT3, OR14J1, OR1M1, OR2T10, OR4A15, OR4D1, OR4D2, OR4K2, OR51F2, OR52K2, OR52M1, OR56A3, OR5C1, OR6C74, OR8D2,
OR8K1, ORC4, ORM2, OSBP2, OSBPL7, OSBPL9, OTOGL, P2RX4, PACSIN1, PAF1, PAK5, PAM, PARP12, PARP9, PARS2, PATJ, PAXIP1, PBXIP1, PCDH20, PCDHB6, PCF11, PCLO, PCM1, PCSK4, PCSK5,
PCYOX1L, PDE3A, PDE4D, PDE4DIP, PDIA4, PDPR, PDZD11, PDZD2, PDZD4, PDZRN3, PEAK1, PEG3, PFKL, PGAP6, PHAX, PHF8, PHLDB1, PHLPP2, PHTF2, PI15, PIGG, PIK3CA, PKD1, PKD1L1, PKHD1L1,
PKP1, PLCH1, PLCH2, PLCL1, PLCXD3, PLD2, PLEK, PLEKHH2, PLEKHM3, PLIN4, PLOD1, PLXNA2, PLXND1, PNLIP, PNMA2, PNMA3, PNPLA6, POGZ, POLA1, POLR3B, POMGNT1, POSTN, POTED, POU2F1, PPEF1,
PPFIA1, PPFIA3, PPFIA4, PPIL4, PPP1R1C, PPP1R9A, PPP2R1A, PRC1, PRDM13, PRDM2, PRDX4, PRG4, PRKAR2A, PROM1, PRPF18, PRR12, PRRC2A, PRRC2B, PRRC2C, PRRG3, PRUNE2, PSAPL1, PSMD11, PTCD1, PTH2R,
PTPN12, PTPRD, PTPRQ, RAB17, RAB3GAP1, RAB6A, RABL2B, RAD54L, RAD54L2, RALGAPA2, RALGPS1, RANBP17, RANBP3, RASSF3, RBM10, RBM12B, RBM28, RBM44, RBMS1, RCOR1, RCSD1, RECK, RELCH, RELN, RETSAT,
REV3L, RFX6, RGS2, RHOA, RHOBTB3, RHPN2, RIGI, RNASEL, RNF126, RNF13, RNF149, RNF213, ROBO2, RP1, RPL11, RPS15A, RPS6KA3, RPS6KA6, RSPRY1, RTL5, RWDD2B, RYR1, RYR2, S1PR4, SACM1L,
SACS, SAMD9L, SAR1A, SARDH, SCFD1, SCML2, SCN11A, SCN3A, SCN5A, SCN7A, SCN8A, SCNN1A, SDCCAG8, SEC63, SEL1L2, SENP7, SEPTIN2, SEPTIN4, SERPINA1, SERPINA6, SETX, SFTPA2, SFXN4, SGIP1, SH3BP4,
SH3PXD2B, SH3RF2, SIGLEC16, SIN3A, SIN3B, SIPA1L3, SKA1, SLC12A6, SLC13A1, SLC16A10, SLC17A2, SLC22A14, SLC22A20P, SLC24A1, SLC25A14, SLC26A1, SLC29A2, SLC35D1, SLC35F3, SLC46A1, SLC6A6, SLC71A2, SLC7A3, SLCO1A2, SLCO6A1,
SLIT2, SLITRK5, SLK, SMAD4, SMARCAD1, SMC3, SMG1, SMG7, SMURF1, SMYD2, SNCAIP, SNRK, SNX21, SON, SORBS2, SOS1, SOS2, SOWAHB, SP100, SP2, SPACA3, SPAM1, SPATA3, SPATA31F1, SPEG,
SPG11, SPIN4, SPPL2A, SPTB, SPTBN4, SPTBN5, SPTLC3, SRCAP, SRPRA, SRRM1, STAM2, STAU2, STK31, STK38L, STK40, STOX1, STRIP1, STRN, STX6, SULF2, SUPT5H, SUPT7L, SUSD3, SVIL, SWAP70,
SYNE1, TAB2, TACC2, TAF4B, TANGO6, TAOK3, TBC1D7, TCEAL6, TCTN1, TDRD1, TDRD12, TDRD3, TDRD9, TEC, TECTA, TECTB, TEDDM1, TELO2, TENM2, TESMIN, TET2, TEX15, TFDP3, TG, THG1L,
TIMP2, TLR9, TMCO4, TMEM131, TMEM132B, TMEM132C, TMEM183A, TMEM52B, TMEM67, TMEM87A, TMPO, TMTC3, TNFSF18, TNRC18, TNS1, TPBG, TPR, TRAF7, TRAPPC9, TRDMT1, TREML2, TRIM24, TRIM28, TRIM43, TRIM59,
TRIM60, TRIM64C, TRIP6, TRMT2B, TRMT5, TRPM6, TRPM7, TRPV3, TRPV6, TRRAP, TSC22D1, TSNARE1, TSPAN32, TTC16, TTC3, TTC7A, TTF2, TTLL8, TTN, TUBGCP5, TXNRD1, U2AF2, UBAP2L, UBE2I, UBE2V2,
UBL4B, UBQLN3, UBR5, UBTD2, UGGT2, UGT1A8, UGT2B4, UGT3A1, ULK2, UMODL1, UNC13C, UNKL, URB2, USH1C, USH2A, USP1, USP29, USP34, USP36, USP43, USP54, UTP23, UTP25, UTS2, VASN,
VCAM1, VCAN, VENTX, VLDLR, VPS13A, VPS13D, VPS8, VRK3, WASHC5, WDR1, WDR24, WDR49, WDR54, WFS1, WIPF3, WNK1, XIRP2, XKRX, XPNPEP2, XPO4, XRCC5, YARS1, YEATS2, ZBED4, ZBED5,
ZBTB11, ZC2HC1A, ZC2HC1C, ZC3H13, ZCCHC7, ZDBF2, ZDHHC1, ZDHHC11B, ZEB1, ZFAT, ZFHX3, ZFHX4, ZFP28, ZFP82, ZFR, ZFYVE26, ZIM2, ZKSCAN7, ZMIZ2, ZMYM4, ZNF141, ZNF142, ZNF155, ZNF175, ZNF205,
ZNF211, ZNF214, ZNF217, ZNF233, ZNF234, ZNF235, ZNF253, ZNF254, ZNF263, ZNF28, ZNF30, ZNF329, ZNF347, ZNF350, ZNF354B, ZNF417, ZNF419, ZNF420, ZNF425, ZNF43, ZNF442, ZNF460, ZNF48, ZNF486, ZNF544,
ZNF552, ZNF559, ZNF564, ZNF583, ZNF618, ZNF658, ZNF670, ZNF677, ZNF692, ZNF721, ZNF730, ZNF763, ZNF766, ZNF773, ZNF780A, ZNF791, ZNF813, ZNF846, ZNF98, ZP2, ZRANB3, ZSCAN1, ZSCAN31, ZSCAN4, ZSWIM2,
ZZEF1, ZZZ3

Gene set: AGS
